Organism: Mus musculus
Source: MSigDB 2026.2.Mm, GO biological process

Members (319):
4930402K13Rik 5430402P08Rik a Aicda Alkbh1 Alkbh4 Apex1 Apobec1 Apobec2 App Arb2a Arid4a Arid4b Arid5b Ash2l Atad2 Atad2b Atf2 Atf7ip Atrx Axin1 Bahd1 Bap1 Baz1a Baz2a
Baz2b Bcl6 Bend3 Bmi1 Brca1 Brd7 Cbx1 Cbx3 Cbx5 Cbx8 Cdan1 Cdk2 Cdkn1c Cdyl Cenpv Cggbp1 Chaer1 Chek1 Crebzf Ctcf Ctcfl Ctr9 Daxx Dcaf13 Ddb1
Ddx4 Dicer1 Dnmt1 Dnmt3a Dnmt3b Dnmt3l Dot1l Dppa2 Dppa3 Dpy30 Eed Egr1 Ehmt1 Ehmt2 Elane Ep300 Epc1 Eri1 Eri2 Eri3 Ezh1 Ezh2 Ezhip Fam47e Firre
Fkbp6 G2e3 Gabrb3 Glmn Glyr1 Gm52993 Gnas Gpx1 Gsk3a Gsk3b H1f0 H1f2 H1f8 H1f9 H2ab1 H2ab2 H2ab3 H2ac10 H2ac11 H2ac12 H2ac13 H2ac15 H2ac20 H2ac21 H2ac22
H2ac23 H2ac24 H2ac25 H2ac4 H2ac6 H2ac7 H2ac8 H2aj H2al1a H2al1b H2al1j H2al1k H2al1o H2al2a H2ap H2ax H2az1 H2az2 H3c13 Hat1 Hdac1 Hdac11 Hdac2 Hdac3 Hdac4
Hdac5 Hdac6 Hdac7 Hdac8 Hdac9 Hells Hm629797 Hmga2 Hmgb1 Hnrnpk Hnrnpu Hotair Ifi207 Ing2 Jarid2 Kat7 Kat8 Kcnq1ot1 Kdm1a Kdm1b Kdm2a Kdm5a Klf2 Kmt2a Kmt2b
Kmt2d Kmt2e Kmt5a Kpna7 L3mbtl1 L3mbtl3 Lbr Lcor Lhx2 Lmna Lmnb1 Lmnb2 Lrif1 Macroh2a1 Macroh2a2 Mael Mbd1 Mbd2 Mbd3 Mbd3l1 Mcrip1 Mecp2 Men1 Mettl23 Mettl3
Mettl4 Mir127 Mir136 Mir744 Mis18a Morc1 Morc2a Morc2b Mov10l1 Mphosph8 Msl2 Mta1 Mta2 Mtf2 Myc Mycn Myocd N6amt1 Nap1l2 Ncor2 Ndn Nr3c1 Nrde2 Ogg1 Pabpc1l
Padi2 Padi4 Padi6 Pcgf3 Pcgf5 Pcid2 Phb1 Phf1 Phf19 Phf2 Phf8 Pik3ca Piwil1 Piwil2 Piwil4 Pphln1 Ppm1d Prdm14 Prmt3 Prmt5 Prmt7 Rb1 Rbbp5 Rbm14 Rbm15
Rbm15b Resf1 Rif1 Rlf Rlim Rnf168 Rnf2 Rnf8 Rrp8 Rsf1 Rsl1 Samd1 Samd7 Scmh1 Sdr16c5 Setd1a Setdb1 Setdb2 Setmar Sgf29 Sin3a Sirt1 Sirt2 Sirt6 Sirt7
Slc39a13 Smarca1 Smarca2 Smarca4 Smarca5 Smarcad1 Smarcb1 Smarcd1 Smchd1 Smyd5 Spen Sphk2 Spi1 Spin1 Spocd1 Spty2d1 Stpg4 Suv39h1 Suv39h2 Suz12 Tasor Tasor2 Tdg Tdrd1 Tdrd12
Tdrd3 Tdrd5 Tdrd9 Tet1 Tet2 Tet3 Tex15 Tfap2c Tle6 Tnp1 Tnrc18 Tpr Trim27 Trim28 Trim37 Trip12 Trmt112 Trp53 Ubr2 Ubr5 Ubtf Uhrf1 Uhrf2 Usp21 Usp7
Uty Vps72 Wbp2 Wdhd1 Wdr5 Wt1 Ythdc1 Zcwpw1 Zdbf2 Zfp335 Zfp42 Zfp445 Zfp512 Zfp512b Zfp57 Zfy2 Zmpste24 Znfx1 Znhit1

Set: GOBP_EPIGENETIC_REGULATION_OF_GENE_EXPRESSION
epigenetic regulation of gene expression
Exact source: GO:0040029
